Organism: Saccharomyces cerevisiae S288C
Source: Gene Ontology annotations
Aspect: cellular component
Evidence codes: IBA biological aspect of ancestor; IDA direct assay; IEA electronic annotation; IMP mutant phenotype; IPI physical interaction

Genes annotated directly (3):
- PPH3: part of, IDA PMID:16299494; IMP PMID:16299494; IPI PMID:16299494; IDA PMID:17517611
- PSY2 (Psy2p): part of, IDA PMID:16299494; IMP PMID:16299494; IPI PMID:16299494; IDA PMID:17517611; 2 more
- PSY4 (Psy4p): part of, IDA PMID:16299494; IMP PMID:16299494; IPI PMID:16299494; IDA PMID:17517611; 2 more

GO term: protein phosphatase 4 complex
A protein serine/threonine phosphatase complex formed by the catalytic subunit of protein phosphatase 4 plus one or more regulatory subunits.
Identifier: GO:0030289
Parent terms: is a protein serine/threonine phosphatase complex
